Organism: Homo sapiens
Source: DSigDB
Evidence: Therapeutic Target Database

Inhibitor (9):
- CHRM1 (cholinergic receptor muscarinic 1)
- DRD4 (dopamine receptor D4)
- DRD3 (dopamine receptor D3)
- DRD5 (dopamine receptor D5)
- DRD1 (dopamine receptor D1)
- CHRM5 (cholinergic receptor muscarinic 5)
- CHRM3 (cholinergic receptor muscarinic 3)
- CHRM4 (cholinergic receptor muscarinic 4)
- CHRM2 (cholinergic receptor muscarinic 2)

Compound: ISOLOXAPINE
